Gene set: SBK3 IDG kinase ARCHS4 coexpression
Species: Homo sapiens
Database: Enrichr library ARCHS4 IDG Coexp
Set type: genes whose expression correlates most with the named gene across public RNA-seq samples
Resource: http://amp.pharm.mssm.edu/archs4

Genes (299):
ABCC1, ABCD1, ABTB2, AC000041.10, AC005077.14, AC009948.7, AC026369.1, AC130709.1, ACCSL, ACTL8, ADAD1, ADAM20, ADAM6, ADAP1, ADPRHL1, ADRA2A, AKAP1, AL121578.7, AMBRA1, APBB2, ARB2BP, ASS1P12, ASTL, ATXN2L, AURKA,
B4GALT5, BAIAP2, BAIAP2L1, BMP15, BMP6, BPIFA3, BRINP3, BRPF3, BTBD10, BTG4, C11orf40, C11orf42, C20orf141, C21orf140, CA10, CACNA1E, CALR3, CARD10, CARM1, CCDC188, CCDC197, CCDC6, CCDC9, CCL3P1, CCNB3,
CDC42BPB, CEMIP2, CH507-42P11.2, CHAC1, CIMAP1D, CLNK, CLUH, CNOT3, CST13P, CTB-134H23.2, CTC-273B12.7, CTC-412M14.5, CTD-2010I16.1, CTD-2353N24.1, CTNS, DASS-23B5.1, DLST, DMRTB1, DNAJB8, DNMT1, DOT1L, DRICH1, DUSP21, DUSP9, DUTP1,
EBLN1, EFNA2, EIF4E1B, EPOP, ESRP1, EZHIP, FAM197Y9, FAM220A, FAM90A1, FBLL1, FBXL16, FBXO34, FNDC9, FOCAD, FOXK2, FOXO6, FOXP4, FSCN1P1, G6PD, GAGE10, GAPDHP20, GARIN1B, GARIN3, GARIN6, GBF1,
GDF9, GEMIN5, GGN, GLE1, GNAL, GOLGA6D, GOLGA6L22, GOLGA6L7, GPR39, GREB1L, GTF2IP12, GTF2IP20, GTF2IRD1P1, H1-1, H1-7, H1-8, H1-9P, HAP1, HCN4, HLA-F, HOMER2P2, HSFX2, IGFBP1, IGSF10, INSRR,
IPO8, KCNK9, KDM1B, KHDC3L, KIF1C, KLHL11, KPNA7, LAD1, LAMA5, LHX8, LONRF3, LRATD1, LRP5, MAFK, MARS1, MCF2, MKRN6P, MMP19, MROH5, MTMR3, MYH7B, MYRIP, NCAPD2P1, NECTIN2, NEFHP1,
NLRP11, NLRP13, NLRP2, NLRP4, NLRP5, NLRP8, NLRP9, NMUR2, NOP56P3, NPC1, NPM2, NR5A1, OGDH, OOEP, OR1AB1P, OXCT2P1, PABPN1L, PADI6, PCSK4, PHF8, PIK3R1, PLAGL2, PLEK2, PNLDC1, PPP1R13B,
PPRC1, PROSER1, PRSS58, RANBP3L, RASL11A, REC114, REXO1, RP1-253B10.1, RP11-100G15.12, RP11-113K21.3, RP11-114H24.2, RP11-1379J22.7, RP11-24M17.5, RP11-266L9.3, RP11-290L7.3, RP11-294C11.11, RP11-335E14.1, RP11-34E5.4, RP11-382M14.1, RP11-384K6.6, RP11-457D20.2, RP11-462B18.3, RP11-462H3.2, RP11-483E23.2, RP11-566K19.5,
RP11-613H2.1, RP11-638I8.1, RP11-694I15.7, RP11-723O4.6, RP11-798K23.3, RP11-91K8.4, RP11-98J23.1, RP13-254B10.1, RPTOR, SAXO1, SH2D4A, SLC38A8, SLC9A4, SNX8, SOX13, SOX14, SOX30, SPANXD, SPATA2, SPATA3, SPATA31A1, SPATA31A5, SPATA31F1, SPATC1, SPDYC,
SPINDOC, SPSB1, SRC, SRRM5, SRXN1, STAC, STAU1, STK35, SUMO1P1, SUPT20HL2, SVOPL, SYN3, TACC3, TBATA, TBC1D28, TBC1D3, TBC1D3B, TBC1D3P1, TCL1A, TECTA, TEKT5, TENT4A, TET3, TICRR, TLE6,
TMCO5B, TMEM191B, TMEM191C, TMEM247, TMEM74, TMPRSS4, TNFRSF21, TPRXL, TRIM42, TRIM63, TRIM77, TRIP10, TSHZ3, TSSK3, TTLL4, TTLL8, TUBB7P, TUBB8, TUBB8B, TUBB8P10, TUBB8P6, TUBB8P7, TUBB8P8, TUBB8P9, TUBBP5,
UGT1A6, ULBP3, UNKL, USP2, USP35, VSX2, WEE2, XIRP1, ZAR1, ZAR1L, ZBTB46, ZBTB47, ZC2HC1B, ZHX3, ZNF142, ZNF285, ZNF736P9Y, ZNF840P, ZP1, ZP2, ZP3, ZP4, ZSCAN9, ZSWIM9
